Echovirus E26 VP4
Homo sapiens, Enrichr library Virus-Host PPI P-HIPSTer 2020

Set type: human proteins that interact, or are predicted to interact, with a virus or viral protein
Resource: http://phipster.org/

Genes (13):
ATM, CMAS, EGFR, GRB2, NMT1, SQSTM1, SRC, STAT1, STAT3, SUMO1, SUMO2, UBC, UBD
